Organism: Homo sapiens
Source: Enrichr library Rummagene kinases
Set type: gene sets mined from supplementary tables of open-access papers
Resource: https://rummagene.com/

Genes (65):
ABCA1 AGPAT2 AGTR1 APOA2 CACNA2D1 CSTA CYP51A1 DDX5 DHCR24 DHCR7 DNPEP EBP FASN FDFT1 FDPS GABARAPL1 GABARAPL3 GBP1 GBP2 GBP3 GSTA1 GSTA2 GSTA3 GSTA5 HBA1
HBA2 HBB HBD HERC6 HMGCS1 IFI27 IFI27L1 IFI27L2 IFI44L INSIG1 IRF7 KLF9 LYVE1 MAP6 MSMO1 MVD MVK NANS NRXN1 NSDHL PARP12 PDE5A PDK4 RBP4 RNF213
SC5D SCD SIGMAR1 SLC39A10 SP140 SP140L SPINK5 SREBF1 STARD10 TCP1 TLR2 UBE2L6 USP18 USP41P ZNF507

Gene set: PMC2785767-1741-7007-7-79-S2.DOC-0-Day 5 IR Vs OUT 4 INSR
Study: PMC2785767
